Kinase: HIPK1 (homeodomain interacting protein kinase 1)
Species: Homo sapiens
Database: KEA3, The Kinase Library library
Content: substrates predicted from peptide-array kinase motifs

Predicted substrates (622):
SYNE1, PKN3, SCAP, TMIGD2, PALLD, ARHGAP27, LHX2, TRIOBP, ARL6IP6, CDK13, RIPOR1, STAC2, PRR11, SACK1H, ZNF212, DCHS1, ENOX2, PPP1R18, AUTS2, SYNPO2, DGKQ, PCYT1A, UBR4, NHSL1, BRF2,
SRSF1, NSD2, SYNJ1, ARHGAP4, TNFRSF1A, ZFPL1, ITPRIPL2, SPEN, RBM12B, PPIP5K2, SLX4, ZNF574, SLBP, TFPT, MIER1, KDM4B, SAMD1, EZHIP, HJURP, CWC22, SH3BP1, BAHD1, PRAG1, TANC1, SOX5,
METTL14, CAMSAP3, SCARF2, ITCH, PCNX3, PTPN23, USB1, C2CD3, TIGD5, MAP7D1, HIRIP3, GTF2I, DCLK2, ITPKB, CCNO, WAC, DLG4, PPP1R10, DENND5A, RNPS1, SYDE1, LIN37, BCL7C, SLC38A12, DBN1,
CEP89, SH2B2, MED9, NOTO, AFF4, WDR7, ZZZ3, CYS1, PER1, SHANK1, GLI2, MYRF, FARP1, UBA6, AVPR2, SOBP, PLEKHA4, ERMP1, SOX9, POLM, INO80C, YRDC, PPFIBP2, INO80B, AGGF1,
TBX18, EXPH5, MAP7, CDC25B, RALY, TBC1D10B, CTAG2, VCY1B, PWWP3A, FAAP100, RASIP1, GIGYF2, NBEA, CENPI, CCDC74B, CNTLN, PRP4K, TTN, CDC7, MAPT, DTX3L, EIF4ENIF1, ANKRD33B, OBSCN, HNRNPUL2,
RPAP1, SEMA4C, CACNB3, ATXN2, PARD3, GMIP, SHROOM3, HNRNPUL1, WWC1, MAGI3, MICAL3, DERPC, BRPF3, CPAP, CARHSP1, COL17A1, HSF1, TENM4, UHRF1, USP30, MED12L, SRSF10, GFPT2, CADPS, IRF2BPL,
KHNYN, NADK, ITPKA, TRA2A, PLEKHO2, ADRB1, INF2, MYLK2, OCIAD1, PRR36, ITGB4, SRSF2, NSD1, HNRNPU, APC, APBA1, KLF3, HIVEP2, PPP1R35, PDE3B, EFHC2, NUMA1, COL4A2, GRAMD1B, KIF20A,
PAGR1, RBM10, IRAK3, DLG5, DNMBP, CLINT1, KATNA1, NFIX, ZFP91, KANK3, TAL1, COIL, IRS4, TSPOAP1, NR1D1, BPTF, YTHDC1, MAST3, ZNF219, NOS3, MTX1, HELZ, CRYBG3, OIP5, SLCO4A1,
ASCL2, SRRM1, LRRC1, GRM5, AMOTL2, ZC3H13, MAP2K1, CDKL5, MAST4, OPHN1, ZC3H3, GNAS, ZC3H4, PELI1, GAS2L1, SON, CBL, SCAF11, PHLPP1, TRIM3, CDT1, TNIP1, KIF1A, PHACTR4, PPP2R3A,
KANSL3, FASN, TSC22D4, HERC2, RBM8A, FBRS, POM121, ASAP3, SIK1, LATS1, MAST2, MICALL1, BIRC6, FAM110A, TGFB1I1, WEE1, ASH1L, PHLDB1, HPS3, BAG3, CBARP, NCF2, CRTC1, PHF3, KDF1,
MPLKIP, KIF26A, RSRC2, IRAK1, SIPA1, FILIP1L, RABGAP1L, CUL9, AXIN1, GFPT1, PJA1, ATXN7L2, HR, LRBA, SIRT6, CIT, HDAC9, FAM117B, VGF, LARP1, EMSY, BOP1, FAT2, ZFPM1, RALGAPA1,
SRRM2, SPEG, PDLIM2, FAT4, SELENON, BLNK, ARHGEF37, MBD6, RARA, RILPL2, GFI1, EOMES, GPSM3, ZC3H18, LRWD1, RASL11A, NAPRT, DROSHA, CPEB4, KPNA1, SHB, GSS, HIC1, STRIP1, IQCC,
ULK1, ZBTB4, NFRKB, MCM4, NFATC1, MTCL1, RPS6KA4, CHAMP1, TXNRD3, FBXO46, PLEKHG2, FAF1, USP36, TJP1, FANCE, CEP41, VRK3, CENPA, DNM3, SAC3D1, HEYL, BAIAP2L2, ZRSR2, RBM17, TUFT1,
ANKRD34A, PPP1R13L, SYAP1, BAZ1A, FLNA, ARHGEF11, AHDC1, MAP1A, RENBP, CETN2, GPRIN1, CIRSR, MED12, PAK4, ARGLU1, CEP131, SLAIN2, DCP1A, BHLHE40, UNC45A, TASOR2, SYT17, SMARCC1, BTBD7, TRIM2,
THRAP3, HDAC5, ZNF408, ICE1, MLLT6, PIANP, ATN1, COBLL1, MKI67, PTDSS2, ASPSCR1, KMT2B, SAAL1, WIPF1, PROB1, DGKZ, MYO15B, TRPC6, DISP2, ANKRD13D, KIF1B, PPIL6, FGD2, RASGRP2, TNRC18,
TANC2, SNX11, DGAT1, RERE, ARHGAP9, LCP2, TBX21, EPC1, ZC3H12A, UBR5, CCDC74A, CGAS, CASKIN1, PML, SHANK3, MISP3, PAN3, MTCL2, SIPA1L3, MED13, ARHGEF5, HERC1, RBM15, ANAPC2, BICD2,
TLK1, SACK1E, WDR4, SGIP1, CXCL16, SLC12A9, PCLO, FAM178B, KIF13B, NAIP, REV3L, SNPH, ZFP36, ENOX1, CCDC9, PEG10, PBRM1, TOR4A, SOX18, SHKBP1, SETD2, VCY, RGS3, OTUD5, ELF4,
BAHCC1, RPUSD1, SNIP1, MSX1, CRACDL, KIF7, IFNAR2, BET1L, VIRMA, ARID1B, LSM11, CRACD, CCSAP, ZMYM3, RASAL3, MYPN, KCTD3, MNX1, NOCT, FAM161A, TRA2B, MAP3K1, TRIM36, DDX49, HDAC4,
JMJD1C, ARHGAP45, DCLK1, TAF9, INPP5E, EPS8L3, DUSP28, MYO16, FANCM, DNM1, ATP13A1, GATAD2A, NCF4, ABLIM3, ZFHX3, RAD9A, TAF4, TMEM201, MLXIPL, TEP1, GSE1, PPM1J, ELL, ZNF469, PRICKLE3,
SUN2, PRDM2, SPOP, RECQL4, STIL, DRD4, GON7, IRS2, BTBD10, RLF, CASS4, CCNF, TLE2, AKAP17A, EMD, SEMA6B, CDK12, ARHGAP23, CCDC6, AMPH, PIK3AP1, TROAP, NFATC4, MYBPC2, CDC42EP1,
TPRN, LYSMD2, CDCA5, SYNPO2L, CSTPP1, CEP170B, SETD1A, RIN2, ARHGEF1, RSPH3, MYCBP2, PRDM1, KIF1C, GORASP1, LYL1, NKX2-5, IRF2BP2, NCOR2, MINDY4, BCL3, ZNF318, WIZ, LBR, REM2, TJP3,
ZNF142, ZRANB1, TBKBP1, ZNF777, ZNF513, KSR1, CEP135, NR1H3, MTHFR, MAP1S, TPX2, CDK11A, PLEKHA5, SHROOM2, SHANK2, SMARCC2, PPP1R1B, DNAAF2, CHERP, RIMS2, NLGN2, ZSCAN29, CCDC86, RNASEH2A, MAP3K11,
COL14A1, ATG2B, FAM117A, TTC7A, TBC1D17, CEP350, TPR, KIR3DL1, ARHGAP35, CROCC, SYNPO, PLEKHG5, TNRC6A, HOXD9, ANK1, SYNM, CREBZF, CDK11B, SYN1, PHRF1, XIRP2, BDP1, RECQL5, MICALL2, PLEKHH2,
SCRIB, CCDC61, CCNL1, REXO1, KCTD2, ANKRD17, NIBAN2, SEPTIN9, TMEM259, NSMCE4A, CBX6, PKP4, RLIM, USP8, CNOT12, ARID1A, KIF19, BAIAP3, PPP1R1C, LRFN4, SACK1B, FNDC3B, MORC2, SCAF1, UBAC1,
CC2D1A, CAMSAP2, BICRA, SPTBN1, LMOD2, IRF2BP1, PPP1R1A, TAF3, TGIF1, CASP9, MAP7D2, DONSON, PCM1, ZNF638, SCX, SUDS3, INO80E, RIMBP2, CCAR2, SNW1, SRCAP, SMG7
